phosphatidylinositol 5-phosphate metabolic process
Macaca mulatta, Gene Ontology annotations

The chemical reactions and pathways involving phosphatidylinositol 5-phosphate.

Identifier: GO:1904562
Synonyms: phosphatidylinositol 5-phosphate metabolism
Parent terms: is a glycerophospholipid metabolic process
Aspect: biological process
Evidence codes: IEA electronic annotation

Genes annotated directly (1):
- MTMR3 (myotubularin related protein 3): involved in, IEA
